# GOBP_PROTEIN_LOCALIZATION_TO_NON_MOTILE_CILIUM

Organism: Mus musculus
Source: MSigDB 2026.2.Mm, GO biological process

protein localization to non-motile cilium

Members (25):
Arl13a, Arl13b, Arl6, Arrb1, Arrb2, Bbip1, Bbs4, Gfy, Gpr45, Ift122, Ift140, Ift80, Kif3a, Pcare, Rom1, Rpgr, Spata7, Ttc21b, Tub, Tulp1, Tulp2, Tulp3, Wdr19, Wdr35, Zdhhc3

Exact source: GO:0097499
